Gene set: FAM120A
Species: Homo sapiens
Database: Harmonizome dataset Pathway Commons Protein-Protein Interactions
Description: family with sequence similarity 120A.  (NCBI Entrez Gene Database, 23196)
Link: http://www.ncbi.nlm.nih.gov/gene/23196
Set type: interacting protein
Association: protein-protein associations from low-throughput or high-throughput protein-protein interaction data
Measurement: association by data aggregation

Genes (974):
AAK1, ABCD3, ACACA, ACAD11, ACLY, ACOT9, ACOX1, ACTB, ACTN1, ACTN3, ACTN4, ACTR3, AFG3L2, AGBL1, AHNAK, AIFM1, AIMP1, AIMP2, AKAP1, AKAP11, AKAP8, AKAP9, ALB, ALDH3A2, ALYREF,
ANAPC5, ANKFY1, ANP32A, ANXA1, ANXA2, AP2A1, AP2B1, AP2M1, ARFGEF2, ARG1, ARPC2, ASAH1, ASB2, ASPH, ATAD3A, ATG12, ATG14, ATG16L1, ATG2A, ATG5, ATP2A2, ATP5F1A, ATP5F1B, ATP5F1C, ATP5F1D,
ATP5PB, ATP5PD, ATXN2L, AURKA, AURKB, AZI2, BCAP31, BCAS2, BCLAF1, BECN1, BICD1, BMI1, BMP2K, BMS1, BRD8, BYSL, C19orf53, C1QBP, CAD, CALCOCO2, CALR, CAMK1D, CAMK2D, CAMK2G, CAMKK2,
CAND1, CAPNS1, CAPRIN1, CAT, CAVIN1, CAVIN3, CCAR1, CCDC106, CCDC86, CCT2, CCT3, CCT4, CCT5, CCT6A, CCT7, CCT8, CDC16, CDC42, CDC5L, CDK2AP1, CDK3, CELF1, CEP250, CFTR, CGN,
CHCHD1, CHERP, CHLSN, CHM, CHMP2A, CHTF18, CIRBP, CKAP4, CKAP5, CLASP2, CLCF1, CLPX, CLTC, CNN1, CNP, COL17A1, COLGALT1, COPA, COPB1, COPB2, COPE, COPG2, CPOX, CPSF1, CPSF2,
CPSF6, CPSF7, CPT1A, CRYBG1, CSDE1, CSE1L, CSNK2A1, CSTF1, CSTF3, CTCF, CTNNB1, CTTN, CUL3, CWC15, CWC27, DAP3, DARS1, DAZAP1, DBR1, DCD, DDB1, DDOST, DDR1, DDRGK1, DDX1,
DDX17, DDX18, DDX20, DDX21, DDX23, DDX27, DDX28, DDX39A, DDX3X, DDX41, DDX47, DDX5, DDX50, DDX54, DDX56, DDX6, DHCR24, DHX15, DHX16, DHX30, DHX9, DIS3, DKC1, DLAT, DLGAP4,
DLST, DNAJA1, DNAJB1, DNAJC13, DNAJC9, DNTTIP1, DPY30, DRG1, DSC1, DSG1, DSP, DYNC1H1, DYNC1I2, DYNC1LI1, DYNC1LI2, DYNLL1, DYSF, ECPAS, EDC4, EEF1A2, EEF1B2, EEF1D, EEF1G, EEF2, EFTUD2,
EHHADH, EIF2S1, EIF2S3, EIF3A, EIF3B, EIF3C, EIF3D, EIF3E, EIF3F, EIF3G, EIF3H, EIF3I, EIF3K, EIF3L, EIF3M, EIF4B, EIF4G1, EIF4H, EIF5B, ELAVL1, EMG1, ENO1, EPB41L1, EPB41L5, EPPK1,
EPRS1, ESF1, ESR1, ESR2, ESYT1, ESYT2, EWSR1, EXOSC10, EXOSC4, EXOSC5, EXOSC6, EZH2, EZR, FAR1, FASN, FASTKD2, FAT1, FBL, FBXO22, FER, FGFBP1, FIP1L1, FLG, FLG2, FLII,
FLNA, FLNB, FLNC, FMR1, FTSJ3, FUBP1, FUBP3, FUS, FXR1, G3BP1, G3BP2, GAK, GANAB, GAPDH, GCN1, GEMIN4, GEMIN5, GFAP, GIGYF1, GNB3, GNL2, GNL3, GOLGA3, GOLGA4, GOLGB1,
GPATCH4, GPRC5A, GRK5, GRWD1, GSK3A, GSK3B, GSN, GSPT1, GTF2I, GTF3C1, GTF3C2, GTF3C4, GTF3C5, GTPBP10, GTPBP4, GYS1, H1-1, H1-10, H1-2, H1-3, H1-4, H1-5, H4C6, HACD3, HADH,
HADHA, HADHB, HARS2, HCFC1, HCFC2, HCLS1, HDAC6, HDLBP, HEATR4, HECW2, HEXIM1, HMGB1, HNRNPA0, HNRNPA1, HNRNPA2B1, HNRNPA3, HNRNPAB, HNRNPC, HNRNPD, HNRNPDL, HNRNPF, HNRNPH1, HNRNPH2, HNRNPH3, HNRNPK,
HNRNPL, HNRNPM, HNRNPR, HNRNPU, HNRNPUL1, HNRNPUL2, HP1BP3, HPSE, HR, HRNR, HSD17B12, HSD17B4, HSP90AA1, HSP90AB1, HSP90B1, HSPA1B, HSPA4, HSPA5, HSPA6, HSPA8, HSPA9, HSPB1, HSPD1, HSPH1, HTATSF1,
IARS1, IDS, IFI16, IGF2BP1, IGF2BP2, IGF2BP3, IKBKE, ILF2, ILF3, IMMT, IMP3, IMPDH2, IPO7, IQGAP1, JUP, KARS1, KATNAL2, KCTD12, KHDRBS1, KHSRP, KPNA2, KPNB1, KRI1, KRT1, KRT10,
KRT13, KRT14, KRT15, KRT16, KRT17, KRT18, KRT19, KRT2, KRT4, KRT5, KRT6A, KRT6B, KRT7, KRT77, KRT78, KRT8, KRT80, KRT9, KTN1, LAD1, LAMA5, LAMB2, LARP1, LARP4, LARP4B,
LARP7, LARS1, LAS1L, LDHA, LDHB, LGALS3BP, LGALS4, LIG3, LIMA1, LIN28B, LMNA, LONP1, LRPPRC, LRRC1, LRRC59, LYAR, LYZ, MAGT1, MAP1B, MAP2, MAP3K11, MAP4, MAPK14, MAPK8, MARK2,
MARK3, MARK4, MARS1, MATR3, MCM3, MCM4, MCM5, MDN1, ME2, MED1, MED12, MED13, MED14, MED16, MED17, MED23, MED24, MED27, MED4, MELK, MGME1, MICU1, MICU2, MIDEAS, MLEC,
MOGS, MOV10, MPHOSPH10, MRE11, MRM1, MRPL11, MRPL12, MRPL15, MRPL16, MRPL18, MRPL24, MRPL40, MRPL41, MRPL43, MRPL44, MRPL45, MRPL47, MRPL48, MRPL9, MRPS12, MRPS14, MRPS15, MRPS16, MRPS17, MRPS18B,
MRPS18C, MRPS2, MRPS21, MRPS22, MRPS23, MRPS26, MRPS27, MRPS28, MRPS31, MRPS34, MRPS35, MRPS5, MRPS7, MRPS9, MSH6, MTA2, MTDH, MTFMT, MTREX, MVP, MYBBP1A, MYH10, MYH9, MYL12B, MYL6,
MYLK2, MYO1C, MYO3B, NAA38, NAP1L1, NARS1, NAT10, NBPF8, NCAPD3, NCBP1, NCOA3, NEDD8, NELFB, NELFE, NIPSNAP1, NME2, NOA1, NOC2L, NOC3L, NOC4L, NOLC1, NOM1, NONO, NOP14, NOP16,
NOP2, NOP53, NOP56, NOP58, NOP9, NPM1, NQO2, NRBF2, NRF1, NRIP1, NSF, NSUN2, NUAK1, NUCLEOLIN, NUDT21, NUMA1, NUP205, NUSAP1, PABPC1, PABPC1L, PABPC3, PABPC4, PABPC5, PABPN1, PALM2AKAP2,
PARP1, PASK, PBRM1, PCBP1, PCMT1, PDE4DIP, PDIA4, PDPK1, PELP1, PES1, PHB1, PHF5A, PIGK, PIK3C3, PIK3R4, PIM1, PKM, PKN1, PKN2, PKP3, PLCD3, PLEC, PLK1, PLOD3, PLRG1,
PNO1, PNPLA6, POLD1, POLDIP3, POLR1A, POLR1C, POLR1G, POLR2A, POLR2B, POLR2C, POLR2D, POLR2E, POLR2H, POLR2I, POLR3C, POLRMT, POP1, PPIA, PPIG, PPL, PPP1CA, PPP1R10, PRDX1, PRDX3, PRDX4,
PREPL, PRKAA1, PRKAA2, PRKAB1, PRKAB2, PRKACA, PRKAG1, PRKAG2, PRKAR1A, PRKAR1B, PRKAR2A, PRKCA, PRKCD, PRKCSH, PRKDC, PRKRA, PRMT1, PROSER2, PRPF19, PRPF3, PRPF31, PRPF4, PRPF6, PRPF8, PRPH,
PRRC2C, PSMA2, PSMA4, PSMA6, PSMA7, PSMB1, PSMB4, PSMC1, PSMC2, PSMC3, PSMC4, PSMC5, PSMC6, PSMD1, PSMD11, PSMD12, PSMD13, PSMD2, PSMD3, PSMD4, PSPC1, PTBP1, PTBP3, PTCD1, PTCD3,
PTK2B, PTRH2, PUF60, PUM3, PUS1, PYCR3, PYM1, QARS, RACK1, RALY, RAN, RANBP2, RANGAP1, RARS1, RARS2, RBBP4, RBBP7, RBM10, RBM14, RBM15, RBM17, RBM19, RBM25, RBM26, RBM27,
RBM3, RBM39, RBM42, RBM43, RBM47, RBMX, RBMXL2, RECQL, RFC4, RMDN3, RNF2, RPF2, RPL10, RPL10A, RPL11, RPL12, RPL13, RPL13A, RPL13AP3, RPL14, RPL15, RPL17, RPL18, RPL18A, RPL19,
RPL21, RPL22, RPL23, RPL23A, RPL24, RPL26, RPL26L1, RPL27, RPL27A, RPL29, RPL3, RPL30, RPL31, RPL32, RPL35, RPL35A, RPL36, RPL36A, RPL36AL, RPL37A, RPL38, RPL3L, RPL4, RPL5, RPL6,
RPL7, RPL7A, RPL8, RPLP0, RPLP1, RPLP2, RPN1, RPN2, RPS10, RPS11, RPS12, RPS13, RPS14, RPS15, RPS15A, RPS16, RPS17, RPS18, RPS19, RPS2, RPS20, RPS21, RPS23, RPS24, RPS25,
RPS26, RPS27, RPS27L, RPS28, RPS29, RPS3, RPS3A, RPS4X, RPS4Y1, RPS5, RPS6, RPS6KA1, RPS6KA3, RPS6KA4, RPS6KA6, RPS7, RPS8, RPS9, RPSA, RRBP1, RRP12, RRS1, RSL1D1, RTCA, RTCB,
RTRAF, RUBCN, RUBCNL, RUVBL1, RUVBL2, S100A10, S100A7, S100A8, S100A9, SART1, SCN1A, SDAD1, SEC61A1, SEC61A2, SEH1L, SEPTIN7, SEPTIN9, SERBP1, SF3A1, SF3B1, SF3B2, SF3B3, SF3B4, SF3B5, SFPQ,
SFXN3, SGPL1, SH3GLB1, SH3GLB2, SHMT2, SIK2, SIK3, SIN3A, SIPA1L2, SIRT7, SLC1A3, SLC25A3, SLC27A2, SLC27A4, SLC3A2, SLC7A6, SLIRP, SLTM, SMARCA5, SMARCC1, SMARCC2, SMC1A, SMC4, SMN2, SMTN,
SND1, SNRNP200, SNRNP70, SNRPA1, SNRPB2, SNRPC, SNRPD1, SNRPD2, SNRPD3, SNRPE, SNU13, SOX15, SPATS2L, SPR, SPRR1B, SPRTN, SPTAN1, SPTBN1, SQSTM1, SREK1, SRP14, SRP72, SRP9, SRPK1, SRPRA,
SRPRB, SRSF1, SRSF11, SRSF2, SRSF3, SRSF4, SRSF5, SRSF6, SRSF7, SSB, SSBP1, SSR1, SSR4, STAU1, STK10, STK3, STK4, STRAP, SUB1, SUMO1, SUMO2, SURF4, SYK, SYNCRIP, SYNE1,
SYNGAP1, TAF15, TANK, TARDBP, TARS2, TBK1, TBKBP1, TCOF1, TCP1, TDRD5, TECPR1, TECR, TEX10, TFAM, TFB2M, TFG, TGM3, THBS1, THOC6, THRAP3, TIAL1, TJP1, TMED10, TMED2, TMED9,
TMEM109, TMEM214, TMPO, TNIK, TNK1, TNK2, TNPO1, TOGARAM1, TOP1, TOX4, TP53, TP53BP1, TPR, TRA2B, TRIM24, TRIM28, TRIM29, TRIP12, TRMT112, TRMT6, TRMT61A, TRUB2, TSLIG3B, TSR1, TUBA1B,
TUBA1C, TUBA4A, TUBB, TUBB4B, TUFM, U2AF1, U2AF2, U2SURP, UBA52, UBC, UFL1, ULK3, UPF1, USP10, USP39, USP7, UTP14A, UTP23, UTP3, UVRAG, VCP, VIM, VPS4A, WDR18, WDR62,
WDR82, WIPI1, XPO1, XRCC5, XRCC6, XRN2, YARS2, YBEY, YBX1, YBX3, YWHAE, YWHAG, YWHAQ, YWHAZ, ZC3H11A, ZC3H15, ZC3H4, ZC3HAV1, ZCCHC3, ZCCHC8, ZFP91, ZFR, ZNF326, ZNF787
